pyrimidine ribonucleoside monophosphate metabolic process
Homo sapiens, Gene Ontology annotations

The chemical reactions and pathways involving pyrimidine ribonucleoside monophosphate, a compound consisting of a pyrimidine base linked to a ribose sugar esterified with phosphate on the sugar.

Identifier: GO:0009173
Synonyms: pyrimidine ribonucleoside monophosphate metabolism
Parent terms: is a pyrimidine nucleoside monophosphate metabolic process
Child terms with annotated genes: pyrimidine ribonucleoside monophosphate biosynthetic process (12); pyrimidine ribonucleoside monophosphate catabolic process (9); CMP metabolic process (11); TMP metabolic process (3); UMP metabolic process (17)
Aspect: biological process
Evidence codes: IEA electronic annotation

Genes annotated directly (1):
- CDA (cytidine deaminase): involved in, IEA

Further genes annotated to more specific terms (17):
- UMPS (uridine monophosphate synthetase)
- CMPK1 (cytidine/uridine monophosphate kinase 1)
- CAD (carbamoyl-phosphate synthetase 2, aspartate transcarbamylase, and dihydroorotase)
- UCK2 (uridine-cytidine kinase 2)
- NT5C (5', 3'-nucleotidase, cytosolic)
- DPYS (dihydropyrimidinase)
- NT5M (5',3'-nucleotidase, mitochondrial)
- NT5C3A (5'-nucleotidase, cytosolic IIIA)
- DHODH (dihydroorotate dehydrogenase (quinone))
- DCK (deoxycytidine kinase)
- DPYD (dihydropyrimidine dehydrogenase)
- UPB1 (beta-ureidopropionase 1)
- UPP1 (uridine phosphorylase 1)
- UPP2 (uridine phosphorylase 2)
- UPRT (uracil phosphoribosyltransferase homolog)
- UCK1 (uridine-cytidine kinase 1)
- UCKL1 (uridine-cytidine kinase 1 like 1)
